transcriptional targets of glucocorticoid receptor (M74)
Homo sapiens, Blood transcription modules (Li and others, 2014)

Genes (12):
BTK, CCN2, CD3E, HLA-DOA, JUP, KCTD15, LOC100130458, LOXL1, MEF2C, PPIL4 /// ZC3H12D, PSD3, SCD
